# synaptic vesicle membrane organization

Organism: Drosophila melanogaster
Source: Gene Ontology annotations
Aspect: biological process
Evidence codes: IBA biological aspect of ancestor; IEA electronic annotation; IMP mutant phenotype

A process that is carried out at the cellular level which results in the assembly, arrangement of constituent parts, or disassembly of the membrane surrounding a synaptic vesicle.

Genes annotated directly (5):
- Ten-m (Tenascin major): involved in, IMP PMID:22426000; IEA
- g (garnet): involved in, IBA
- Nlg2 (Neuroligin 2): involved in, IMP PMID:22426000
- Ten-a (Tenascin accessory): involved in, IMP PMID:22426000; IEA
- shi (shibire): involved in, IMP PMID:10966613

Further genes annotated to more specific terms (7):
comt, CDase, Snap24, alphaSnap, Syx1A, Snap25, Snap29

Identifier: GO:0048499
Synonyms: synaptic vesicle membrane organisation
Parent terms: is a membrane organization; part of endomembrane system organization
Child terms with annotated genes: synaptic vesicle fusion to presynaptic active zone membrane (7)
